negative regulation of gonadotropin secretion
Bos taurus, Gene Ontology annotations

Any process that stops, prevents, or reduces the frequency, rate or extent of the regulated release of a gonadotropin.

Identifier: GO:0032277
Synonyms: down regulation of gonadotropin secretion; down-regulation of gonadotropin secretion; downregulation of gonadotropin secretion; negative regulation of gonadotrophin secretion
Parent terms: is a regulation of gonadotropin secretion; is a negative regulation of hormone secretion; is a negative regulation of multicellular organismal process
Regulates: negatively regulates gonadotropin secretion
Child terms with annotated genes: negative regulation of follicle-stimulating hormone secretion (1)
Aspect: biological process
Evidence codes: IBA biological aspect of ancestor; IEA electronic annotation

Genes annotated directly (2):
- GJA1 (gap junction protein alpha 1): involved in, IEA
- NPVF (neuropeptide VF precursor): involved in, IBA; IEA

Further genes annotated to more specific terms (1):
- INHBB (inhibin subunit beta B)
